# ABprapaaaa

Organism: Caenorhabditis elegans
Source: WormBase anatomy annotations

embryonic cell

Genes expressed here (6):
- elt-6 (Transcription factor elt-6): WBPaper00004833
- egl-18 (Putative transcription factor egl-18): WBPaper00004833
- ten-1 (EGF-like domain-containing protein;Teneurin-1;Tox-GHH domain-containing protein): WBPaper00025239
- hcp-3 (Histone H3-like centromeric protein hcp-3): uncertain, WBPaper00005281
- nhr-2 (Nuclear hormone receptor family member nhr-2): uncertain, WBPaper00002779
- dpy-31 (Zinc metalloproteinase dpy-31): WBPaper00040986 | enriched, WBPaper00061340

Genes expressed here: WBPaper00040986 (4):
- cnd-1 (Neurogenic differentiation factor 1)
- zip-8 (bZIP transcription factor 8)
- myrf-2 (Myelin regulatory factor homolog 2, N-terminal)
- rbm-26 (C3H1-type domain-containing protein;RRM domain-containing protein)

Genes expressed here: enriched, WBPaper00061340 (299):
mel-28, C50F4.6, skr-19, E01G4.5, gpa-16, T23G5.3, rgs-11, rsa-1, knl-2, F40G9.6, F07C6.4, pold-1, sld-2, ctf-8, ham-1, hil-6, rmif-2, Y71F9AL.7, ces-2, F26F4.8, Y34D9A.3, fan-1, erh-2, C52E2.5, spd-2,
T05G5.4, rde-11, rba-1, C05C8.5, mis-12, F33H2.3, spg-20, Y67H2A.10, C35E7.9, denn-4, F55G7.1, swsn-2.2, C43D7.8, cdc-7, fbxb-8, hcp-6, Y37E3.30, nop-1, T23H2.3, F58H1.7, cpt-5, skr-20, gogo-1, F35G2.1, spgt-1,
gmn-1, cct-3, H14E04.2, C08F1.6, rif-1.1, Y45G5AM.7, hst-2, rsa-2, tpxl-1, C41D11.9, M03B6.4, rnst-2, fbxb-66, dgn-1, cdk-1, cutl-6, fbxb-100, spe-58, knl-1, cec-4, cyd-1, fbxb-10, mix-1, hyls-1, top-2,
mtm-5, T24G10.2, ctf-18, R13A5.11, rmh-2, Y37A1A.4, snr-3, W08F4.10, R06C7.6, plk-1, bub-3, orc-1, crn-1, R166.2, cyk-4, snpc-1.1, poml-3, magu-2, swsn-7, npp-16, egl-43, lipl-7, F54E12.2, ztf-14, ZK856.16,
Y69A2AR.28, R12B2.6, K07A1.15, F53F8.3, fbxc-19, pkd-2, tost-1, btbd-10, zipt-11, tbx-2, bmk-1, skr-21, Y106G6H.16, attf-2, T14F9.2, asp-4, lin-32, npp-3, egl-44, srlf-31, F54E7.9, chl-1, C08F1.10, arr-1, cec-8,
C36B1.14, cav-1, smrn-1, Y82E9BL.3, ints-7, chaf-1, lron-11, ZK1127.12, csc-1, Y17G9B.2, ora-1, F47G3.3, W03H9.2, npp-6, smgl-2, C04G6.6, psf-3, chaf-2, Y27F2A.8, dpy-28, W04A8.1, fbxb-45, K07F5.12, gip-1, rnr-1,
citk-2, ugt-50, hat-1, mcm-4, C46C11.4, ccep-97, fbxb-63, cir-1, cyb-3, pri-2, rad-50, arp-1, Y39E4B.11, cep-1, F07C3.3, Y57G7A.2, kbp-1, hcp-1, F34D6.1, frm-4, cdt-1, F55C9.15, E01A2.8, lem-2, cku-70,
elof-1, lin-53, pold-2, fbxb-61, atg-10, mec-17, ctf-4, pigk-1, cdc-25.2, lig-1, spdl-1, F40F4.7, plep-1, egl-1, C32B5.7, ssq-1, asfl-1, rfc-3, htz-1, vha-20, fbxb-3, isw-1, T16A1.10, smc-4, hmg-1.1,
hmg-11, B0432.10, hil-3, gbas-1, Y47G6A.31, ZK909.6, T27A1.3, adt-1, rga-4, C01G10.9, pif-1, C39E9.12, C16B8.4, mcm-3, tipn-1, cks-1, F58H7.5, fbxb-70, czw-1, set-21, igcm-3, set-2, pcn-1, fbxb-41, T21E3.2,
C17E7.9, ceh-43, cpf-1, cyn-10, T05A7.3, acr-17, T07D4.5, cdk-2, Y47H9C.8, athp-3, W04A8.4, nmat-2, mat-3, fbxl-2, shc-2, Y41C4A.11, kbp-3, K02G10.15, lin-17, cdl-1, ung-1, lin-35, unc-62, rpa-1, ZK930.6,
kup-1, mcm-7, his-24, mihp-2, dna-2, col-115, swsn-9, sas-5, kbp-2, F23B12.4, brd-1, div-1, skpt-1, npp-26, air-1, ify-1, Y75B8A.18, fbxb-78, Y64G10A.10, hil-2, tdpt-1, F53H1.4, C04A11.2, Y43F8C.17, ZK430.5,
D2030.11, F45E4.6, smu-2, fbxb-42, rom-5, unc-61, chk-1, Y71F9AL.6, T23F6.3, sax-2, mes-4, F08F1.9, sws-1, tsr-2, F58D2.3, mdt-17, Y43F8C.16, kin-10, C09G4.4, K03H1.7, ndc-80, Y87G2A.25, sre-36, F10E7.1

Identifier: WBbt:0006648
Parent terms: is a embryonic cell
